# Cytidine deaminase-like

Organism: Homo sapiens
Source: Harmonizome dataset InterPro Predicted Protein Domain Annotations
Set type: protein domain
Association: protein-protein domain associations by sequence similarity to domain signatures
Measurement: association by computational motif search

Genes (15):
- APOBEC3H (apolipoprotein B mRNA editing enzyme catalytic subunit 3H)
- APOBEC3G (apolipoprotein B mRNA editing enzyme catalytic subunit 3G)
- APOBEC3C (apolipoprotein B mRNA editing enzyme catalytic subunit 3C)
- CDADC1 (cytidine and dCMP deaminase domain containing 1)
- AICDA (activation induced cytidine deaminase)
- CDA (cytidine deaminase)
- ADAT3 (adenosine deaminase tRNA specific 3)
- APOBEC2 (apolipoprotein B mRNA editing enzyme catalytic subunit 2)
- APOBEC3B (apolipoprotein B mRNA editing enzyme catalytic subunit 3B)
- APOBEC1 (apolipoprotein B mRNA editing enzyme catalytic subunit 1)
- APOBEC3F (apolipoprotein B mRNA editing enzyme catalytic subunit 3F)
- ADAT2 (adenosine deaminase tRNA specific 2)
- ATIC (5-aminoimidazole-4-carboxamide ribonucleotide formyltransferase/IMP cyclohydrolase)
- APOBEC3A_B (APOBEC3A and APOBEC3B deletion hybrid)
- DCTD (dCMP deaminase)

Link: https://www.ebi.ac.uk/interpro/entry/IPR016193
